Hematopoietic cell, Skeletal muscle
Homo sapiens, CellMarker 2.0

Cell Ontology: CL:0000988
Papers: A Human Skeletal Muscle Atlas Identifies the Trajectories of Stem and Progenitor Cells across Development and from Human Pluripotent Stem Cells. Cell stem cell 2020 (PMID 32396864)
Tissue: Skeletal muscle
Condition: normal

Marker genes (1):
- SRGN (serglycin): experiment (PMID 32396864)
